SRSF6 (serine and arginine rich splicing factor 6)
Homo sapiens, RegNetwork

Targets (6):
CLK1, PPARGC1A, RNPS1, SREK1, SRPK1, SRSF4
